# chronic obstructive pulmonary disease

Organism: Homo sapiens
Source: Harmonizome dataset DISEASES Text-mining Gene-Disease Association Evidence Scores
Set type: disease
Association: gene-disease associations from automated text-mining of biomedical literature
Measurement: association by text-mining

Genes (670):
PDE4A, ELANE, SERPINA1, MMP12, CXCL8, HDAC2, CRP, FAM13A, MMP9, MUC5B, EPHX1, SFTPD, TNF, CHRNA3, CXCR2, ALB, HHIP, SERPINE2, CLNK, IL6, IL1B, ACE, ADRB2, MPO, SLPI,
TIMP1, CHRNA5, CD4, MMP1, ADAM33, IREB2, TGFB1, SCGB1A1, PDE7A, CXCL1, HMOX1, NR3C1, CCL2, ADO, NFE2L2, THSD4, CXCR1, GC, CXCL10, HDAC9, CSF2, CS, CDIPT, ICAM1, SERPINB1,
AAAS, SFTPB, CTSG, COPB1, GSTP1, PPCS, KL, SOD2, GSTM1, PDE4D, GSTCD, LEP, TLR4, TLR2, RNASE3, CCDC38, CFTR, HTR4, FBXO32, FN1, MMP2, SIRT1, PDE4B, SOD3, CAT,
CLCA1, CCL3, GSTT1, GSTT4, EDN1, MARCKS, ETV3, NPPA, CXCR3, GHRL, AGER, IL13, SIGLEC14, DBH, MSTN, PDE4C, MAPK14, INTS12, CTSS, MAP1LC3B, HBA2, CCL5, GPX1, ELN, TLR3,
TSLP, SPDEF, GCLC, ADRA1D, GSTA1, CD79A, GSTA3, GPX5, GSTA2, GSTA4, CHRNB4, GPX4, LTA4H, CASP3, IL32, SFTPC, NT5DC1, NFKBIA, TRPA1, SLIT1, NEUROD1, ARHGEF38, SPATA9, ITGAM, LTBP4,
A1BG, JUN, DECR1, CYP2A6, MARCO, PIM3, COPG1, AHR, TNNT2, EGFR, CXCL11, FBXW2, CYP1A1, F2, TIMP2, IL17A, TRPV4, CD68, DDC, TRPV1, PDE5A, TTR, PPARG, ITGB8, RAB4B,
TF, AKT1, INS, C5AR1, CCL18, CFDP1, MLX, DEFB4A, MS4A2, ANXA5, ABCC1, S100A8, SMOX, HADH, VEGFA, IKBKB, MRPL49, LY96, CCR3, ITGB6, CCR5, CXCL9, TAC1, CXCL2, KEAP1,
FOXJ1, GPANK1, CELA2B, MMP14, VIP, NNMT, NOS3, ZNHIT6, FOXA2, SMAD2, STYK1, SLC25A18, CTSL, PTGS2, CCL11, NPS, EPHA4, CREM, NPPB, COX5A, BGLAP, CCL20, LTB4R, PFKM, RPS19BP1,
PSMG2, PPBP, STAT6, LBR, PPIG, LBP, COPA, PIGR, AQP5, DNTTIP2, YME1L1, COMMD10, PAOX, DCN, CCR2, MYD88, IGF1, RELA, PI3, HYKK, MYOD1, CCN2, CCR8, GZMB, CPN1,
FOXO3, RLN1, MFAP4, IL18, DNTT, MMP8, TICRR, MYRF, XYLT1, F2RL1, UBE2D1, REN, PIK3CG, RIGI, CHRNA4, ARMC2, MCAM, CAMP, EGLN2, HMGB1, TSPO, CCL13, ATP12A, MMP7, ATP4A,
TRPM8, PGF, GSTO2, CXCL5, CHRM3, DNAH8, CMA1, FUT8, GCLM, MYOG, GSR, POFUT1, FGF10, DNAI2, ATP6V1D, SERPINA3, MRC1, IL1RN, GZMA, TNC, CD1C, MIF, HES5, LCN1, ASPSCR1,
ARCN1, EDNRA, MAN1C1, RGS2, SMAD3, COPZ1, XRCC5, SELE, IL10, PRTN3, CHRM1, LTF, SP3, PTAFR, LYZ, CYP1A2, VSIR, SUPT16H, CTRL, MUC2, HBE1, FGF7, CHRNA10, CD207, SUMF2,
ALOX5, TPSG1, MYL6B, LAG3, FOXA3, ADM, CX3CL1, DEFB1, SERPINA13P, BTNL2, HADHA, SIGLEC8, SLC26A4, DEFA3, KNG1, ADA, CA3, CLCA4, CALCA, NDUFS7, VCAN, CH25H, PON1, TREM1, ELSPBP1,
SOCS3, TFAM, OR13H1, GNLY, CARD17P, SNRPF, LRMDA, ADAMTS19, SERPINC1, HDAC5, MAPK8, HSPA4, PCLAF, GSTM3, NDUFS4, RGN, DUSP1, FBN1, COMT, SESN2, HK1, CCL22, POMC, PDZK1IP1, AMOTL1,
MMP3, RAPGEF4, AREG, SFTPA1, CLCA2, IL4, DNAJC16, USO1, PAX7, HSH2D, MAF1, FBLN5, ADAM19, MGAM, CDKN2A, CSHL1, CD80, HSPD1, BLOC1S6, MNAT1, PRRC2A, H4C8, H4C4, H4C2, H4C11,
H4C5, H4C6, H4C15, H4C12, H4C9, H4C1, H4C3, CHIT1, H4C14, SRSF10, H4C16, H4C13, L3MBTL3, HMCES, SMPD3, LOX, UCP3, MAFB, GALM, TP53, EFS, CRLF2, PDZD4, PDE4DIP, SAA4,
CD83, BBS2, CYP2E1, FUT2, TACR2, CCL1, PAQR3, MMP10, FOXP3, HDAC4, BCO1, PSMA2, NCR3, NFKBIB, STAT3, HIF1A, H3-3B, H3-3A, TRPM2, TXN, MYO1D, USP19, S100A9, IL1R1, IGLL5,
TNNI3, RELB, RAPGEF3, NTSR1, MGAT5B, PTBP3, MARS1, PHF13, ARRB1, F3, CAPS, STAT1, HMGCR, PNOC, MYH6, IDH3B, SLC6A4, CST2, EGR1, EPRS1, MMP23B, NEDD4, BGN, CREB1, CXCL13,
WNT5B, LIPE, MAPK3, FGF2, BAX, PI4KB, PIM2, OR4F29, CD69, CPB1, NLRC5, VWF, TSPYL4, PLA2G2D, RAC3, SERPINB6, FLNA, FPR2, EPX, PTP4A1, RAC1, FGF23, CAP1, IL9, EFEMP2,
TTC3, B3GNT1, ALPG, MYF6, ALPP, ALPL, JAML, IL16, ADAM17, CST4, PER1, ANG, SIRT4, MB, CEACAM1, SDHAF3, BPI, TFPI, H3-7, BRD2, NOTCH1, PELI1, MYF5, TACR1, SRXN1,
ZKSCAN3, NOS2, OR10K2, HDAC1, SOX5, VDR, LTA, CP, LCN2, ENO1, BICD1, SMAD7, CD1D, GPR65, NR1D2, ENOSF1, SERPINF2, SIRT2, GULP1, HAND1, ANKRD54, KLK15, BAG6, SH3BP5, CHRDL1,
BPIFA1, TNFRSF1A, SAMD11, ATF6, ERRFI1, NHS, HSPE1, HSPA1L, ESPN, ADGRG3, SMAD4, COL6A5, LAX1, CRISPLD2, PEX10, PLEK2, FPR1, ANAPC5, MGST3, ADORA2B, MAEA, GAPDH, PTGDR2, IL12A, PRF1,
PSMB6, ARRB2, HPX, ADCY2, ACE2, NOCT, HSPB7, CER1, MAP2K3, NPNT, NLRP3, TRPC6, HS6ST2, CD276, SIRT6, HYAL2, PCNA, TLR1, LEMD1, NOX3, LEPR, PEF1, MMP25, BECN1, PTGIS,
ITGB2, FTL, CCR6, TLR6, ESAM, P2RX7, FLNC, CD34, CEBPB, SERPINE1, FOXP4, SMPD1, ATF4, FBXL20, SAA1, SCARB2, FRRS1L, LTB, FABP5, EI24, BANF1, MAP4, KDR, FOXO1, SCNN1B,
PTGER4, CD86, HBA1, PI15, TNFRSF1B, MPIG6B, OLFM1, FOXP1, PLPP3, SLC7A6, IRF7, SMAD6, CD36, COX15, MDS2, PTH, TGFBR3, PSORS1C1, ODF1, GPRC5A, CD40, FTH1, HOXD8, SRC, CFAP74,
OXR1, ACAP3, FLT1, IL2RA, MUC1, PROX1, NELFCD, ABCC8, HS6ST1, TRPV5, DHX15, ZNF79, SLC2A10, SERPINA5, PLAGL2, WDHD1, SMARCAL1, WWTR1, GUSB, MAN2B1, CDT1, DYNLL1, MSRA, ALYREF, CELA1,
BLVRA, CTSE, SLC34A1, MAF, WDFY2, PLCH2, ATP6V0A2, CRABP1, TIRAP, GPX2, ITIH4, PRDM2, CRABP2, AZU1, CADM1, CDC6, ABHD2, ECI1, DNM1L, HRAS
